Organism: Danio rerio
Source: Alliance of Genome Resources disease annotations
Evidence codes: IEA electronic annotation

Associated genes (1):
- zswim7 (zinc finger, SWIM-type containing 7): implicated via orthology, IEA based on ZSWIM7 (Hsa)

Disease: ovarian dysgenesis 10
A 46 XX gonadal dysgenesis characterized by primary amenorrhea and absent puberty that has material basis in homozygous mutation in the ZSWIM7 gene on chromosome 17p12.
Identifier: DOID:0061014
Synonyms: ODG10
Parent terms: is a autosomal recessive disease; is a 46 XX gonadal dysgenesis
